Organism: Homo sapiens
Source: CellMarker 2.0
Tissue: Muscle
Condition: normal

Marker genes (3):
- PAX3 (paired box 3): experiment (PMID 35076017)
- NFIX (nuclear factor I X): experiment (PMID 35076017)
- CD82 (CD82 molecule): experiment (PMID 35076017)

Cell type: Fetal myoblast, Muscle
Papers: iMyoblasts for ex vivo and in vivo investigations of human myogenesis and disease modeling. eLife 2022 (PMID 35076017)
